GO term: acetyl-CoA transmembrane transport
Species: Pseudomonas aeruginosa PAO1
Database: Gene Ontology annotations
Description: The process in which acetyl-CoA is transported across a membrane. Acetyl-CoA is a derivative of coenzyme A in which the sulfhydryl group is acetylated; it is a metabolite derived from several pathways (e.g. glycolysis, fatty acid oxidation, amino-acid catabolism) and is further metabolized by the tricarboxylic acid cycle. It is a key intermediate in lipid and terpenoid biosynthesis.
Identifier: GO:0035348
Synonyms: acetyl-CoA membrane transport
Parent terms: is a acetyl-CoA transport; is a purine-containing compound transmembrane transport
Aspect: biological process
Evidence codes: IEA electronic annotation

Genes annotated directly (1):
- ampG (AmpG protein): involved in, IEA
